Organism: Mus musculus
Source: miEAA, GO Annotations indirect mature

microRNAs (10):
mmu-miR-690 mmu-miR-466o-3p mmu-miR-144-3p mmu-miR-466m-3p mmu-miR-101b-3p mmu-miR-466i-3p mmu-miR-329-3p mmu-miR-124-3p mmu-miR-101a-3p mmu-miR-362-3p

microRNA set: RNA polymerase I transcription regulatory region sequence-specific DNA binding (GO:0001163)
